# Multicystic Dysplastic Kidney

Organism: Homo sapiens
Source: DisGeNET, all sources
Class: Disease or Syndrome

Score 0.1 to 0.3 (110):
- HNF1B (HNF1 homeobox B)
- PAX2 (paired box 2)
- LHX1 (LIM homeobox 1)
- ACTG2 (actin gamma 2, smooth muscle)
- ARL3 (ARF like GTPase 3)
- BBS1 (Bardet-Biedl syndrome 1)
- BBS2 (Bardet-Biedl syndrome 2)
- BBS4 (Bardet-Biedl syndrome 4)
- BUB1 (BUB1 mitotic checkpoint serine/threonine kinase)
- BUB1B (BUB1 mitotic checkpoint serine/threonine kinase B)
- CHRM3 (cholinergic receptor muscarinic 3)
- CPT2 (carnitine palmitoyltransferase 2)
- DHCR7 (7-dehydrocholesterol reductase)
- EYA1 (EYA transcriptional coactivator and phosphatase 1)
- GPC4 (glypican 4)
- FLI1 (Fli-1 proto-oncogene, ETS transcription factor)
- GATA3 (GATA binding protein 3)
- GPC3 (glypican 3)
- HNF4A (hepatocyte nuclear factor 4 alpha)
- HOXD13 (homeobox D13)
- KMT2A (lysine methyltransferase 2A)
- MYH11 (myosin heavy chain 11)
- MYLK (myosin light chain kinase)
- NPHP1 (nephrocystin 1)
- ROR2 (ROR family WNT receptor 2)
- PEX1 (peroxisomal biogenesis factor 1)
- PEX6 (peroxisomal biogenesis factor 6)
- PEX10 (peroxisomal biogenesis factor 10)
- PEX12 (peroxisomal biogenesis factor 12)
- PEX13 (peroxisomal biogenesis factor 13)
- PEX14 (peroxisomal biogenesis factor 14)
- PKD1 (polycystin 1, transient receptor potential channel interacting)
- PKD2 (polycystin 2, transient receptor potential cation channel)
- PEX19 (peroxisomal biogenesis factor 19)
- PEX2 (peroxisomal biogenesis factor 2)
- PEX5 (peroxisomal biogenesis factor 5)
- RAD21 (RAD21 cohesin complex component)
- SALL1 (spalt like transcription factor 1)
- SIX1 (SIX homeobox 1)
- SNRPB (small nuclear ribonucleoprotein polypeptides B and B1)
- TFAP2A (transcription factor AP-2 alpha)
- VHL (von Hippel-Lindau tumor suppressor)
- WNT3 (Wnt family member 3)
- FZD3 (frizzled class receptor 3)
- MKKS (MKKS centrosomal shuttling protein)
- SMC1A (structural maintenance of chromosomes 1A)
- OFD1 (OFD1 centriole and centriolar satellite protein)
- PEX3 (peroxisomal biogenesis factor 3)
- PEX11B (peroxisomal biogenesis factor 11 beta)
- TBX18 (T-box transcription factor 18)
- SMC3 (structural maintenance of chromosomes 3)
- BUB3 (BUB3 mitotic checkpoint protein)
- TRIP13 (thyroid hormone receptor interactor 13)
- PEX16 (peroxisomal biogenesis factor 16)
- CEP57 (centrosomal protein 57)
- HDAC4 (histone deacetylase 4)
- CD96 (CD96 molecule)
- SDCCAG8 (SHH signaling and ciliogenesis regulator SDCCAG8)
- IFT27 (intraflagellar transport 27)
- TRIM32 (tripartite motif containing 32)
- RPGRIP1L (RPGRIP1 like)
- GRIP1 (glutamate receptor interacting protein 1)
- KAT6B (lysine acetyltransferase 6B)
- PIGN (phosphatidylinositol glycan anchor biosynthesis class N)
- KIF4A (kinesin family member 4A)
- LMOD1 (leiomodin 1)
- NIPBL (NIPBL cohesin loading factor)
- IFT172 (intraflagellar transport 172)
- NPHP3 (nephrocystin 3)
- B9D1 (B9 domain containing 1)
- BBS9 (Bardet-Biedl syndrome 9)
- WDPCP (WD repeat containing planar cell polarity effector)
- TMEM216 (transmembrane protein 216)
- MBTPS2 (membrane bound transcription factor peptidase, site 2)
- LZTFL1 (leucine zipper transcription factor like 1)
- MKS1 (MKS transition zone complex subunit 1)
- CEP55 (centrosomal protein 55)
- SETD5 (SET domain containing 5)
- BBS7 (Bardet-Biedl syndrome 7)
- PEX26 (peroxisomal biogenesis factor 26)
- MCTP2 (multiple C2 and transmembrane domain containing 2)
- HDAC8 (histone deacetylase 8)
- INPP5E (inositol polyphosphate-5-phosphatase E)
- RPGRIP1 (RPGR interacting protein 1)
- CC2D2A (coiled-coil and C2 domain containing 2A)
- PIEZO2 (piezo type mechanosensitive ion channel component 2)
- NXN (nucleoredoxin)
- PORCN (porcupine O-acyltransferase)
- TMEM231 (transmembrane protein 231)
- BBS10 (Bardet-Biedl syndrome 10)
- CSPP1 (centrosome and spindle pole associated protein 1)
- TCTN2 (tectonic family member 2)
- GREB1L (GREB1 like retinoic acid receptor coactivator)
- FRAS1 (Fraser extracellular matrix complex subunit 1)
- CEP290 (centrosomal protein 290)
- B9D2 (B9 domain containing 2)
- ARL6 (ARF like GTPase 6)
- TMEM107 (transmembrane protein 107)
- TMEM67 (transmembrane protein 67)
- BBIP1 (BBSome interacting protein 1)
- TTC8 (tetratricopeptide repeat domain 8)
- BBS5 (Bardet-Biedl syndrome 5)
- B3GLCT (beta 3-glucosyltransferase)
- SIX5 (SIX homeobox 5)
- ARL6IP6 (ARF like GTPase 6 interacting protein 6)
- CFAP418 (cilia and flagella associated protein 418)
- BBS12 (Bardet-Biedl syndrome 12)
- KANSL1 (KAT8 regulatory NSL complex subunit 1)
- RSPO2 (R-spondin 2)
- FREM2 (FRAS1 related extracellular matrix 2)

Score below 0.1, mostly text-mined (11):
- AGTR2 (angiotensin II receptor type 2)
- ACTB (actin beta)
- BCL2 (BCL2 apoptosis regulator)
- CDC5L (cell division cycle 5 like)
- CYP4A11 (cytochrome P450 family 4 subfamily A member 11)
- ACE (angiotensin I converting enzyme)
- MIP (major intrinsic protein of lens fiber)
- REN (renin)
- TAFAZZIN (tafazzin, phospholipid-lysophospholipid transacylase)
- HNF1A (HNF1 homeobox A)
- USF2 (upstream transcription factor 2, c-fos interacting)

UMLS: C3714581
